Organism: Homo sapiens
Source: miEAA, NPInter mature

microRNAs (1):
hsa-miR-214-5p

microRNA set: Hsa circRNA 33287
